Organism: Homo sapiens
Source: Gene Ontology annotations
Aspect: molecular function
Evidence codes: IBA biological aspect of ancestor; IC inferred by curator; IDA direct assay; IEA electronic annotation; ISS sequence or structural similarity; NAS non-traceable author statement; TAS traceable author statement

Genes annotated directly (21):
- NNT (nicotinamide nucleotide transhydrogenase): enables, IDA PMID:10673423; IBA
- HSD17B1 (hydroxysteroid 17-beta dehydrogenase 1): enables, IDA PMID:8805577
- NOX5 (NADPH oxidase 5): enables, NAS PMID:11483596
- NOS1 (nitric oxide synthase 1): enables, IEA; ISS
- SPR (sepiapterin reductase): enables, TAS PMID:1883349
- PGD (phosphogluconate dehydrogenase): enables, IEA; IBA
- DHFR2 (dihydrofolate reductase 2): enables, IEA; IBA
- NOX1 (NADPH oxidase 1): enables, IC PMID:10485709
- NOS3 (nitric oxide synthase 3): enables, NAS PMID:7488039; IEA
- ME1 (malic enzyme 1): enables, TAS PMID:7622060; IEA
- CAT (catalase): enables, IDA PMID:10656833
- DUOX1 (dual oxidase 1): enables, NAS PMID:10806195
- CRYM (crystallin mu): enables, IDA PMID:17242435
- HSD11B1 (hydroxysteroid 11-beta dehydrogenase 1): enables, IDA PMID:15513927; IDA PMID:17919905; IDA PMID:18069989; IDA PMID:18485702; 2 more
- G6PD (glucose-6-phosphate dehydrogenase): enables, IDA PMID:15858258; IEA
- DHFR (dihydrofolate reductase): enables, IEA; IBA
- DPYD (dihydropyrimidine dehydrogenase): enables, ISS; IBA
- NDOR1 (NADPH dependent diflavin oxidoreductase 1): enables, IDA PMID:15900210; IEA
- NOS2 (nitric oxide synthase 2): enables, TAS PMID:7504305; IEA
- TM7SF2 (transmembrane 7 superfamily member 2): enables, ISS
- DHCR7 (7-dehydrocholesterol reductase): enables, ISS

Genes annotated directly: enables, IEA (19):
- FMO1 (flavin containing dimethylaniline monoxygenase 1)
- FMO3 (flavin containing dimethylaniline monoxygenase 3)
- ASPDH (aspartate dehydrogenase domain containing)
- FMO4 (flavin containing dimethylaniline monoxygenase 4)
- FMO6P (flavin containing dimethylaniline monoxygenase 6, pseudogene)
- HIBADH (3-hydroxyisobutyrate dehydrogenase)
- IDH1
- GLYR1 (glyoxylate reductase 1 homolog)
- GAPDH (glyceraldehyde-3-phosphate dehydrogenase)
- GRHPR (glyoxylate and hydroxypyruvate reductase)
- GSR (glutathione-disulfide reductase)
- H6PD (hexose-6-phosphate dehydrogenase/glucose 1-dehydrogenase)
- ME3 (malic enzyme 3)
- HMGCR (3-hydroxy-3-methylglutaryl-CoA reductase)
- GAPDHS (glyceraldehyde-3-phosphate dehydrogenase, spermatogenic)
- FMO2 (flavin containing dimethylaniline monoxygenase 2)
- POR (cytochrome p450 oxidoreductase)
- CRYZ (crystallin zeta)
- FMO5 (flavin containing dimethylaniline monoxygenase 5)

Further genes annotated to more specific terms (13):
- AKR7A3 (aldo-keto reductase family 7 member A3)
- CBR3 (carbonyl reductase 3)
- CBR4 (carbonyl reductase 4)
- CYBB (cytochrome b-245 beta chain)
- DECR1 (2,4-dienoyl-CoA reductase 1)
- DUS2 (dihydrouridine synthase 2)
- GMDS (GDP-mannose 4,6-dehydratase)
- KCNAB1 (potassium voltage-gated channel subfamily A regulatory beta subunit 1)
- KDSR (3-ketodihydrosphingosine reductase)
- LBR (lamin B receptor)
- MTRR (5-methyltetrahydrofolate-homocysteine methyltransferase reductase)
- QDPR (quinoid dihydropteridine reductase)
- SRD5A1 (steroid 5 alpha-reductase 1)

GO term: NADP binding
Binding to nicotinamide-adenine dinucleotide phosphate, a coenzyme involved in many redox and biosynthetic reactions; binding may be to either the oxidized form, NADP+, or the reduced form, NADPH.
Identifier: GO:0050661
Synonyms: nicotinamide adenine dinucleotide phosphate binding
Parent terms: is a adenyl nucleotide binding
Child terms with annotated genes: NADP+ binding (4); NADPH binding (17)
